Organism: Danio rerio
Source: Gene Ontology annotations
Aspect: cellular component
Evidence codes: IBA biological aspect of ancestor; IEA electronic annotation

Genes annotated directly: part of, IEA (8):
- gng12b (G protein subunit gamma 12b)
- gng12a (G protein subunit gamma 12a)
- gnal2 (guanine nucleotide binding protein (G protein), alpha activating activity polypeptide, olfactory type 2)
- gna15.3 (G protein subunit alpha 15, tandem duplicate 3)
- gna15.1 (G protein subunit alpha 15, tandem duplicate 1)
- gna11b (G protein subunit alpha 11b)
- gnaz (G protein subunit alpha z)
- gnat2 (G protein subunit alpha transducin 2)

Genes annotated directly: part of, IEA; IBA (7):
- si:ch211-286b5.5 (si:ch211-286b5.5)
- gng10 (G protein subunit gamma 10)
- si:dkey-204f11.64 (si:dkey-204f11.64)
- gngt1 (G protein subunit gamma transducin 1)
- gng14 (G protein subunit gamma 14)
- gngt2b (G protein subunit gamma transducin 2b)
- gng4 (G protein subunit gamma 4)

Genes annotated directly: part of, IBA (6):
- gnb1a (G protein subunit beta 1a)
- gnb2 (G protein subunit beta 2)
- gnb3a (G protein subunit beta 3a)
- gnb4b (G protein subunit beta 4b)
- gnb5a (G protein subunit beta 5a)
- gnb5b (G protein subunit beta 5b)

Genes annotated directly: part of, IBA; IEA (7):
gnas, gnaq, gna12b, gna14a, gna11a, gna15.2, gna15.4

GO term: heterotrimeric G-protein complex
Any of a family of heterotrimeric GTP-binding and hydrolyzing proteins; they belong to a superfamily of GTPases that includes monomeric proteins such as EF-Tu and RAS. Heterotrimeric G-proteins consist of three subunits; the alpha subunit contains the guanine nucleotide binding site and possesses GTPase activity; the beta and gamma subunits are tightly associated and function as a beta-gamma heterodimer; extrinsic plasma membrane proteins (cytoplasmic face) that function as a complex to transduce signals from G protein-coupled receptors to an effector protein.
Identifier: GO:0005834
Parent terms: is a plasma membrane protein complex; is a GTPase complex; part of extrinsic component of cytoplasmic side of plasma membrane
